coenzyme A biosynthetic process (GO:0015937)
Homo sapiens, miEAA, GO Annotations indirect mature

microRNAs (321):
hsa-let-7f-2-3p, hsa-miR-1-3p, hsa-miR-100-5p, hsa-miR-101-3p, hsa-miR-106b-5p, hsa-miR-10a-5p, hsa-miR-1184, hsa-miR-1185-1-3p, hsa-miR-1185-2-3p, hsa-miR-1226-3p, hsa-miR-1228-3p, hsa-miR-1229-3p, hsa-miR-1236-3p, hsa-miR-124-3p, hsa-miR-125a-5p, hsa-miR-125b-5p, hsa-miR-126-5p, hsa-miR-1260b, hsa-miR-1276, hsa-miR-1277-5p, hsa-miR-128-3p, hsa-miR-1285-3p, hsa-miR-1285-5p, hsa-miR-1289, hsa-miR-129-5p,
hsa-miR-1294, hsa-miR-1304-3p, hsa-miR-133a-3p, hsa-miR-133b, hsa-miR-1343-3p, hsa-miR-1343-5p, hsa-miR-140-5p, hsa-miR-142-3p, hsa-miR-143-3p, hsa-miR-144-3p, hsa-miR-145-5p, hsa-miR-147a, hsa-miR-149-3p, hsa-miR-153-5p, hsa-miR-154-3p, hsa-miR-155-5p, hsa-miR-15a-3p, hsa-miR-15a-5p, hsa-miR-15b-5p, hsa-miR-16-1-3p, hsa-miR-16-5p, hsa-miR-17-5p, hsa-miR-183-5p, hsa-miR-185-3p, hsa-miR-186-5p,
hsa-miR-18a-3p, hsa-miR-1910-3p, hsa-miR-195-5p, hsa-miR-199a-5p, hsa-miR-199b-5p, hsa-miR-202-5p, hsa-miR-205-5p, hsa-miR-20a-5p, hsa-miR-20b-5p, hsa-miR-21-5p, hsa-miR-2114-3p, hsa-miR-2114-5p, hsa-miR-2115-5p, hsa-miR-216a-3p, hsa-miR-218-5p, hsa-miR-219b-3p, hsa-miR-221-3p, hsa-miR-222-3p, hsa-miR-224-5p, hsa-miR-2276-5p, hsa-miR-23b-3p, hsa-miR-2467-3p, hsa-miR-26a-5p, hsa-miR-26b-5p, hsa-miR-27a-3p,
hsa-miR-27b-3p, hsa-miR-29a-5p, hsa-miR-302f, hsa-miR-3065-5p, hsa-miR-3116, hsa-miR-3117-5p, hsa-miR-3127-3p, hsa-miR-3130-3p, hsa-miR-3133, hsa-miR-3136-5p, hsa-miR-3140-3p, hsa-miR-3140-5p, hsa-miR-3149, hsa-miR-3150a-3p, hsa-miR-3151-5p, hsa-miR-3163, hsa-miR-3164, hsa-miR-3175, hsa-miR-3183, hsa-miR-3184-3p, hsa-miR-3185, hsa-miR-3187-3p, hsa-miR-3187-5p, hsa-miR-3194-3p, hsa-miR-3198,
hsa-miR-32-5p, hsa-miR-3202, hsa-miR-320a-3p, hsa-miR-324-3p, hsa-miR-329-5p, hsa-miR-331-3p, hsa-miR-335-5p, hsa-miR-337-3p, hsa-miR-340-5p, hsa-miR-345-3p, hsa-miR-345-5p, hsa-miR-3611, hsa-miR-3620-3p, hsa-miR-3646, hsa-miR-365a-3p, hsa-miR-365b-3p, hsa-miR-3662, hsa-miR-3663-5p, hsa-miR-3681-3p, hsa-miR-3685, hsa-miR-3688-3p, hsa-miR-3689d, hsa-miR-369-3p, hsa-miR-3714, hsa-miR-374a-5p,
hsa-miR-374b-5p, hsa-miR-375-3p, hsa-miR-377-5p, hsa-miR-384, hsa-miR-3910, hsa-miR-3911, hsa-miR-3919, hsa-miR-3927-5p, hsa-miR-411-5p, hsa-miR-4258, hsa-miR-4261, hsa-miR-4279, hsa-miR-4280, hsa-miR-4282, hsa-miR-4294, hsa-miR-4309, hsa-miR-431-5p, hsa-miR-4319, hsa-miR-4418, hsa-miR-4422, hsa-miR-4423-5p, hsa-miR-4427, hsa-miR-4435, hsa-miR-4439, hsa-miR-4447,
hsa-miR-4464, hsa-miR-4469, hsa-miR-4472, hsa-miR-4513, hsa-miR-452-3p, hsa-miR-4524a-3p, hsa-miR-4533, hsa-miR-4534, hsa-miR-455-3p, hsa-miR-4641, hsa-miR-4656, hsa-miR-4701-5p, hsa-miR-4707-3p, hsa-miR-4708-5p, hsa-miR-4719, hsa-miR-4722-5p, hsa-miR-4723-3p, hsa-miR-4728-5p, hsa-miR-4732-3p, hsa-miR-4748, hsa-miR-4753-5p, hsa-miR-4756-3p, hsa-miR-4768-3p, hsa-miR-4770, hsa-miR-4778-3p,
hsa-miR-4781-3p, hsa-miR-4793-3p, hsa-miR-4795-3p, hsa-miR-4797-5p, hsa-miR-4802-3p, hsa-miR-485-3p, hsa-miR-487a-3p, hsa-miR-487a-5p, hsa-miR-487b-5p, hsa-miR-488-3p, hsa-miR-491-5p, hsa-miR-496, hsa-miR-497-5p, hsa-miR-5000-5p, hsa-miR-506-3p, hsa-miR-508-5p, hsa-miR-509-3-5p, hsa-miR-509-5p, hsa-miR-5093, hsa-miR-510-3p, hsa-miR-512-5p, hsa-miR-513b-5p, hsa-miR-5189-5p, hsa-miR-5193, hsa-miR-5195-3p,
hsa-miR-519d-3p, hsa-miR-520d-5p, hsa-miR-524-5p, hsa-miR-539-3p, hsa-miR-548ao-5p, hsa-miR-548av-3p, hsa-miR-548ax, hsa-miR-548c-3p, hsa-miR-548e-5p, hsa-miR-548g-3p, hsa-miR-548n, hsa-miR-548s, hsa-miR-5571-5p, hsa-miR-5580-3p, hsa-miR-5585-5p, hsa-miR-5691, hsa-miR-5692b, hsa-miR-5692c, hsa-miR-574-5p, hsa-miR-578, hsa-miR-588, hsa-miR-605-3p, hsa-miR-6070, hsa-miR-6073, hsa-miR-6086,
hsa-miR-6088, hsa-miR-612, hsa-miR-6131, hsa-miR-6134, hsa-miR-615-3p, hsa-miR-627-3p, hsa-miR-642a-5p, hsa-miR-643, hsa-miR-644a, hsa-miR-6499-3p, hsa-miR-6501-5p, hsa-miR-6511a-5p, hsa-miR-6512-3p, hsa-miR-6514-5p, hsa-miR-6516-5p, hsa-miR-660-3p, hsa-miR-661, hsa-miR-665, hsa-miR-670-5p, hsa-miR-6720-5p, hsa-miR-6736-3p, hsa-miR-6742-5p, hsa-miR-6748-3p, hsa-miR-6749-3p, hsa-miR-6756-3p,
hsa-miR-6763-5p, hsa-miR-6768-3p, hsa-miR-6769b-3p, hsa-miR-6773-3p, hsa-miR-6783-3p, hsa-miR-6785-5p, hsa-miR-6787-3p, hsa-miR-6791-3p, hsa-miR-6796-5p, hsa-miR-6801-5p, hsa-miR-6805-3p, hsa-miR-6805-5p, hsa-miR-6807-5p, hsa-miR-6808-5p, hsa-miR-6817-3p, hsa-miR-6819-3p, hsa-miR-6820-3p, hsa-miR-6823-3p, hsa-miR-6825-5p, hsa-miR-6826-3p, hsa-miR-6829-3p, hsa-miR-6832-3p, hsa-miR-6832-5p, hsa-miR-6840-3p, hsa-miR-6843-3p,
hsa-miR-6845-3p, hsa-miR-6846-5p, hsa-miR-6848-3p, hsa-miR-6848-5p, hsa-miR-6849-3p, hsa-miR-6851-5p, hsa-miR-6852-5p, hsa-miR-6855-3p, hsa-miR-6857-3p, hsa-miR-6860, hsa-miR-6865-3p, hsa-miR-6867-5p, hsa-miR-6872-3p, hsa-miR-6873-3p, hsa-miR-6875-3p, hsa-miR-6877-3p, hsa-miR-6880-5p, hsa-miR-6883-5p, hsa-miR-6885-3p, hsa-miR-6890-3p, hsa-miR-6892-3p, hsa-miR-6893-5p, hsa-miR-6895-3p, hsa-miR-7110-3p, hsa-miR-7156-3p,
hsa-miR-744-3p, hsa-miR-759, hsa-miR-760, hsa-miR-766-3p, hsa-miR-767-5p, hsa-miR-7703, hsa-miR-7847-3p, hsa-miR-7855-5p, hsa-miR-8055, hsa-miR-8074, hsa-miR-8076, hsa-miR-8082, hsa-miR-877-3p, hsa-miR-9-5p, hsa-miR-924, hsa-miR-92a-3p, hsa-miR-92b-3p, hsa-miR-93-5p, hsa-miR-939-3p, hsa-miR-939-5p, hsa-miR-940
